Gene list: cholesterol transport (GO:0030301)
Species: Caenorhabditis elegans
Database: WormEnrichr library GO Biological Process GeneRIF
Set type: genes linked to the term through PubMed papers that mention both

Genes (13):
epn-1, hsd-1, klf-3, lrp-1, mec-2, nac-2, nap-1, nduf-7, nhr-8, rab-10, tbc-2, unc-1, unc-24
